Organism: Homo sapiens
Source: miEAA, miRTarBase mature

microRNAs (14):
- hsa-miR-4722-3p
- hsa-miR-1976
- hsa-miR-342-3p
- hsa-miR-203b-5p
- hsa-miR-4460
- hsa-miR-6727-3p
- hsa-miR-324-3p
- hsa-miR-6778-3p
- hsa-miR-660-3p
- hsa-miR-6747-3p
- hsa-miR-6718-5p
- hsa-miR-766-3p
- hsa-miR-150-5p
- hsa-miR-140-5p

microRNA set: PPIE
